IL1A (Homo sapiens): relations recorded in curated interaction databases

IL1A interacts with BPTF (BioGRID) [PMID 33961781]; CAPN1 (HPRD) [PMID 7499244]; CASP1 (IntAct/HPRD) [PMID 18329368]; CDK9 (BioGRID) [PMID 31953354]; CLIC3 (BioGRID) [PMID 33961781]; COP1 (BioGRID) [PMID 33961781]; EP300 (BioGRID) [PMID 31953354]; EZH2 (BioGRID) [PMID 31953354]; FOXH1 (IntAct) [PMID 33179750]; HAX1 (BIND/IntAct/DIP/BioGRID/HPRD) [PMID 11554782, 16971486, 25416956]; IL1R1 (HPRD) [PMID 2946959, 17507369]; IL1R2 (IntAct/DIP/BioGRID/HPRD) [PMID 7878046, 16971486, 25241761]; IL1RAP (HPRD) [PMID 7775431, 9820540, 9862719, 17507369]; KAT5 (BioGRID) [PMID 31953354]; KPNA6 (IntAct/BioGRID) [PMID 25910212]; MEOX2 (IntAct/BioGRID) [PMID 25910212]; NDN (BioGRID/HPRD) [PMID 12913118]; NFKBIE (HPRD) [PMID 10998424]; NSMF (BioGRID) [PMID 31953354]; RBFOX1 (BioGRID) [PMID 31953354]; S100A13 (BioGRID/HPRD) [PMID 12746488]; SHARPIN (IntAct) [PMID 21947080]; SUZ12 (BioGRID) [PMID 31953354].